metaphase/anaphase transition of meiosis I
Mus musculus, Gene Ontology annotations

The cell cycle process in which a cell progresses from metaphase to anaphase as part of meiosis I.

Identifier: GO:1990949
Synonyms: meiosis I metaphase/anaphase transition
Parent terms: is a metaphase/anaphase transition of meiotic cell cycle; is a meiosis I cell cycle process
Aspect: biological process
Evidence codes: IDA direct assay; IEA electronic annotation; ISO sequence orthology

Genes annotated directly (1):
- Cdc20 (cell division cycle 20): involved in, IDA PMID:32666501; IEA; ISO
